# resistance to chemicals: decreased (echinocandin)

Organism: Candida albicans SC5314
Source: Candida Genome Database phenotype annotations

Genes whose perturbation gives this phenotype (10):
- CCT8 (chaperonin-containing T-complex subunit): null, homozygous diploid, classical genetics PMID:29791841
- DBP8 (ATP-dependent RNA helicase): null, homozygous diploid, classical genetics PMID:29791841
- GAL102 (Gal102p): null, homozygous diploid, classical genetics PMID:22114559
- HRR25 (serine/threonine protein kinase): repressible, homozygous diploid, classical genetics, repressing conditions (+doxycycline) PMID:35663022
- NOP14 (snoRNA-binding rRNA-processing protein): null, homozygous diploid, classical genetics PMID:29791841
- PKC1 (protein kinase C): null, homozygous diploid, classical genetics PMID:29791841
- RPS5 (40S ribosomal protein uS7): null, homozygous diploid, classical genetics PMID:29791841
- SEC14 (phosphatidylinositol/phosphatidylcholine transfer protein): null, homozygous diploid, classical genetics PMID:29791841
- SMD3 (mRNA splicing protein): null, homozygous diploid, classical genetics PMID:29791841
- SME1: null, homozygous diploid, classical genetics PMID:29791841

Parent terms: is a resistance to chemicals: decreased
